# Cytomegalovirus Retinitis

Organism: Homo sapiens
Source: DisGeNET, all sources
Class: Disease or Syndrome

Score below 0.1, mostly text-mined (13):
SOCS1, SOCS3, CISH, IL10, IFNL3, BID, CSF3, CXCL8, IL10RA, PTGS2, TGFB2, TNF, DOCK8

UMLS: C0206178
